Organism: Bos taurus
Source: Gene Ontology annotations
Aspect: molecular function
Evidence codes: EXP inferred from experiment; IEA electronic annotation

Genes annotated directly (3):
- LPO: enables, EXP PMID:354515; EXP PMID:5338806; IEA
- MPO (myeloperoxidase): enables, IEA
- PXDN (peroxidasin): enables, IEA

GO term: lactoperoxidase activity
Catalysis of the reaction: 2 a phenolic donor + H2O2 = 2 a phenolic radical donor + 2 H2O.
Identifier: GO:0140825
Parent terms: is a peroxidase activity
